microRNA family: miR-219a-2-3p
Species: Mus musculus
Database: TargetScan Mouse
Method: predicted from conserved seed matches in 3' UTRs; 8mer sites are usually the strongest, then 7mer-m8 and 7mer-A1

Predicted targets whose best site is 7mer-1a (18):
Dcx, Dlg1, Fer, Foxn2, Gdf6, Gm9925, Hif1a, Mknk1, Pacrg, Parva, Pias4, Rap1b, Rc3h1, Satb1, Sgip1, Tmem126a, Tmod2, Ttc14

Predicted targets whose best site is 7mer-m8 (52):
- Ube2d2a (ubiquitin-conjugating enzyme E2D 2A)
- Arid2 (AT-rich interaction domain 2)
- Sulf1 (sulfatase 1)
- Nufip2 (nuclear FMR1 interacting protein 2)
- Cbln2 (cerebellin 2 precursor protein)
- Onecut2 (one cut domain, family member 2)
- Sdc2 (syndecan 2)
- Mier3 (MIER family member 3)
- Pura (purine rich element binding protein A)
- Srsf2 (serine and arginine-rich splicing factor 2)
- C1qtnf7 (C1q and tumor necrosis factor related protein 7)
- Onecut3 (one cut domain, family member 3)
- Glyr1 (glyoxylate reductase 1 homolog (Arabidopsis))
- Chic1 (cysteine-rich hydrophobic domain 1)
- Tmed2 (transmembrane p24 trafficking protein 2)
- Paqr9 (progestin and adipoQ receptor family member IX)
- Scyl3 (SCY1-like 3 (S. cerevisiae))
- Spmip5 (sperm microtubule inner protein 5)
- Chpt1 (choline phosphotransferase 1)
- Dido1 (death inducer-obliterator 1)
- Arhgef4 (Rho guanine nucleotide exchange factor 4)
- Fndc3b (fibronectin type III domain containing 3B)
- Tmem260 (transmembrane protein 260)
- Klhdc7a (kelch domain containing 7A)
- Ncor1 (nuclear receptor co-repressor 1)
- Pten (phosphatase and tensin homolog)
- Ebf3 (early B cell factor 3)
- Cers5 (ceramide synthase 5)
- Csrp3 (cysteine and glycine-rich protein 3)
- Epha7 (Eph receptor A7)
- Atad2 (ATPase family, AAA domain containing 2)
- Ephb4 (Eph receptor B4)
- Hoxa10 (homeobox A10)
- Arhgef9 (CDC42 guanine nucleotide exchange factor 9)
- Osbpl3 (oxysterol binding protein-like 3)
- Fign (fidgetin)
- Phactr2 (phosphatase and actin regulator 2)
- Flrt3 (fibronectin leucine rich transmembrane protein 3)
- Ccdc17 (coiled-coil domain containing 17)
- Zfp503 (zinc finger protein 503)
- Lin52 (lin-52 DREAM MuvB core complex component)
- Psd2 (pleckstrin and Sec7 domain containing 2)
- Daglb (diacylglycerol lipase, beta)
- Ccdc85a (coiled-coil domain containing 85A)
- Itga10 (integrin, alpha 10)
- Kcnq3 (potassium voltage-gated channel, subfamily Q, member 3)
- Nova2 (NOVA alternative splicing regulator 2)
- Elp4 (elongator acetyltransferase complex subunit 4)
- Tial1 (Tia1 cytotoxic granule-associated RNA binding protein-like 1)
- Bcl2 (B cell leukemia/lymphoma 2)
- Zfyve1 (zinc finger, FYVE domain containing 1)
- Ermn (ermin, ERM-like protein)

Predicted targets whose best site is 8mer (96):
Phf8, Znrf2, Ankrd52, Sox4, Bcl11b, Ptprr, Usp49, Rpgrip1l, Mef2c, Ccdc167, Klhl24, Dlgap1, Dock11, Prdm5, Zbtb1, Gnptg, Rapgef6, Diaph2, Fat3, Tgfb2, Nudcd1, Rsbn1, Limd2, Ino80d, Bcl6,
Dach1, Khdrbs2, Prorsd1, Rnft1, Sesn3, Yy1, Gabrb3, Lrrn4, Tcf20, Fbxo47, Ubxn8, Slitrk2, Trmt10a, Golph3l, 5730455P16Rik, Zbtb6, Pik3r3, Atf7ip, Mtmr2, Teddm1b, B630019K06Rik, Yod1, Cdk2ap1rt, Dpysl3, Gm10797,
Hephl1, Tnrc6c, Cnot2, Rsbn1l, Ppp1r2, Fsd1l, Nr3c2, Alg12, Mapk8, Wdr48, Fubp3, Cerk, Ibsp, Purg, Kdm5c, Brwd1, Yae1d1, Sstr2, Mzt1, Gpr17, Fsd2, Macir, Tbca, Vps13b, Khdrbs1,
Slc47a1, Aebp2, Zkscan1, Shoc2, Mink1, Nodal, Psma6, Sp8, 4930562F07Rik, Gabrb2, Kcnmb1, Rhoj, Ctnna2, Plekhb1, Emilin3, Enc1, Fosb, Vil1, Otud4, Lactb2, Shisa3
